Organism: Homo sapiens
Source: Harmonizome dataset HMDB Metabolites of Enzymes
Set type: metabolite
Association: protein-metabolite associations by manual literature curation
Measurement: association by literature curation

Genes (34):
- APOC3 (apolipoprotein C3)
- LIPG (lipase G, endothelial type)
- LIPE (lipase E, hormone sensitive type)
- MGLL (monoglyceride lipase)
- CD36 (CD36 molecule (CD36 blood group))
- PLB1 (phospholipase B1)
- CEL (carboxyl ester lipase)
- MOGAT3 (monoacylglycerol O-acyltransferase 3)
- MOGAT1 (monoacylglycerol O-acyltransferase 1)
- APOA1 (apolipoprotein A1)
- CPT1A (carnitine palmitoyltransferase 1A)
- CES1 (carboxylesterase 1)
- APOB (apolipoprotein B)
- CPT2 (carnitine palmitoyltransferase 2)
- LIPA (lipase A, lysosomal acid type)
- LIPF (lipase F, gastric type)
- PNLIP (pancreatic lipase)
- LPL (lipoprotein lipase)
- MTTP (microsomal triglyceride transfer protein)
- PNLIPRP1 (pancreatic lipase related protein 1)
- APOA5 (apolipoprotein A5)
- DGAT2 (diacylglycerol O-acyltransferase 2)
- APOE (apolipoprotein E)
- PNPLA4 (patatin like domain 4, phospholipase and triacylglycerol lipase)
- P4HB (prolyl 4-hydroxylase subunit beta)
- CETP (cholesteryl ester transfer protein)
- DGAT1 (diacylglycerol O-acyltransferase 1)
- SLC27A1 (solute carrier family 27 member 1)
- PNPLA3 (patatin like domain 3, 1-acylglycerol-3-phosphate O-acyltransferase)
- PNLIPRP2 (pancreatic lipase related protein 2 (gene/pseudogene))
- LIPC (lipase C, hepatic type)
- CPT1B (carnitine palmitoyltransferase 1B)
- MOGAT2 (monoacylglycerol O-acyltransferase 2)
- APOA4 (apolipoprotein A4)

Set: TG(18:0/20:2n6/20:4(8Z,11Z,14Z,17Z))
Link: http://www.hmdb.ca/metabolites/HMDB45149
